Relations of Homo sapiens GCNA in curated interaction databases, through Pathway Commons

GCNA interacts with SUMO2 (BioGRID) [PMID 30914427].